Organism: Mus musculus
Source: miEAA, miRWalk Organs mature

microRNAs (10):
mmu-miR-214-3p, mmu-miR-696, mmu-miR-29a-3p, mmu-miR-29c-3p, mmu-miR-29b-3p, mmu-miR-26a-5p, mmu-miR-1a-3p, mmu-miR-133a-3p, mmu-miR-210-3p, mmu-miR-206-3p

microRNA set: Muscle Skeletal
